Gene list: ACMSD
Species: Homo sapiens
Database: Harmonizome dataset Pathway Commons Protein-Protein Interactions
Description: aminocarboxymuconate semialdehyde decarboxylase. The neuronal excitotoxin quinolinate is an intermediate in the de novo synthesis pathway of NAD from tryptophan, and has been implicated in the pathogenesis of several neurodegenerative disorders. Quinolinate is derived from alpha-amino-beta-carboxy-muconate-epsilon-semialdehyde (ACMS). ACMSD (ACMS decarboxylase; EC 4.1.1.45) can divert ACMS to a benign catabolite and thus prevent the accumulation of quinolinate from ACMS.[supplied by OMIM, Oct 2004] (NCBI Entrez Gene Database, 130013)
Link: http://www.ncbi.nlm.nih.gov/gene/130013
Set type: interacting protein
Association: protein-protein associations from low-throughput or high-throughput protein-protein interaction data
Measurement: association by data aggregation

Genes (1):
MAGEA11
